Gene list: Corn_silk
Species: Homo sapiens
Database: Enrichr library Jensen TISSUES
Set type: genes or proteins expressed in a tissue or cell type
Resource: http://tissues.jensenlab.org/

Genes (12):
- RUNX2 (RUNX family transcription factor 2)
- BMP2 (bone morphogenetic protein 2)
- MASP2 (MBL associated serine protease 2)
- MASP1 (MBL associated serine protease 1)
- MISP (mitotic spindle positioning)
- ELN (elastin)
- SPSB3 (splA/ryanodine receptor domain and SOCS box containing 3)
- VEGFA (vascular endothelial growth factor A)
- FOXJ2 (forkhead box J2)
- SP140 (SP140 nuclear body protein)
- IBSP (integrin binding sialoprotein)
- SPP1 (secreted phosphoprotein 1)
